Phenotype: decreased RNA level during cellular response to ionizing radiation
Species: Schizosaccharomyces pombe
Database: PomBase single-locus phenotype annotations
Description: A cell phenotype observed in the vegetative growth phase of the life cycle in which the amount of RNA measured in a cell during a cellular response to ionizing radiation is lower than normal. Total RNA or a specific RNA may be affected.
Identifier: FYPO:0004192
Synonyms: decreased RNA level during cellular response to ionizing radiation during vegetative growth; decreased transcript level during cellular response to ionizing radiation; reduced RNA level during cellular response to ionizing radiation
Parent terms: is a decreased RNA level during vegetative growth

Genes whose perturbation gives this phenotype (1):
- chk1 (protein kinase Chk1): chk1delta (deletion, transcript expression level) PMID:16252005
